# fibroblast migration

Organism: Canis lupus familiaris
Source: Gene Ontology annotations
Aspect: biological process
Evidence codes: IBA biological aspect of ancestor; IEA electronic annotation

Cell migration that is accomplished by extension and retraction of a fibroblast pseudopodium. A fibroblast is a connective tissue cell which secretes an extracellular matrix rich in collagen and other macromolecules.

Genes annotated directly (3):
- TNS1 (tensin 1): involved in, IBA; IEA
- PLEC (plectin): involved in, IEA
- IQGAP1 (IQ motif containing GTPase activating protein 1): involved in, IEA

Identifier: GO:0010761
Synonyms: fibroblast cell migration
Parent terms: is a ameboidal-type cell migration
